# Glycogen breakdown (glycogenolysis)

Organism: Homo sapiens
Source: Harmonizome dataset Reactome Pathways
Set type: pathway
Association: protein-pathway associations from curated pathways
Measurement: association by literature curation

Genes (14):
CALM1, AGL, PGM2, PYGM, PGM1, GYG2, PYGL, PHKA1, PHKA2, PYGB, PHKG2, PHKG1, PHKB, GYG1

Link: http://www.reactome.org/PathwayBrowser/#/R-HSA-70221
